Organism: Homo sapiens
Source: MSigDB 2026.2.Hs, BioCarta pathways

Members (21):
CEBPB, CSNK2A1, ELK1, FOS, GRB2, HRAS, IL6, IL6R, IL6ST, JAK1, JAK2, JAK3, JUN, MAP2K1, MAPK3, PTPN11, RAF1, SHC1, SOS1, SRF, STAT3

Gene list: BIOCARTA_IL6_PATHWAY
IL 6 signaling pathway. Interleukin-6 (IL-6) is a cytokine that provokes a broad range of cellular and physiological responses. In addition to playing a role in inflammation and hematopoiesis, IL-6 is involved in other processes such as neuronal differentiation and bone loss. To produce these effects IL-6 signals through a receptor composed of two different subunits, an alpha subunit that produces ligand specificity and gp130, a receptor subunit shared in common with other cytokines in the IL-6 family. Binding of IL-6 to its receptor initiates cellular events including activation of JAK kinases and activation of ras-mediated signaling. Activated JAK kinases phosphorylate and activate STAT transcription factors, particularly STAT3, that move into the nucleus to activate transcription of genes containing STAT3 response elements. The ras-mediated pathway, acting through Shc, Grb-2 and Sos-1 upstream and activating Map kinases downstream, activates transcription factors such as ELK-1 and NF-IL-6 (C/EBP-beta) that can act through their own cognate response elements in the genome. These factors and other transcription factors like AP-1 and SRF (serum response factor) that respond to many different signaling pathways come together to regulate a variety of complex promoters and enhancers that respond to IL-6 and other signaling factors.
